# euchromatin

Organism: Homo sapiens
Source: Harmonizome dataset GO Cellular Component Annotations 2023
Set type: cellular component
Association: gene-cellular component associations from curated gene annotations
Measurement: association by literature curation

A dispersed and relatively uncompacted form of chromatin. (Gene Ontology, GO_0000791)

Genes (45):
PSG1 ID2 NSMF ELL PSIP1 PELP1 TCF3 H1-3 AFF4 JUN MYOD1 SKIC8 H2AB1 H1-0 KMT2E RBMX ANKRD2 EXOSC10 NR1H4 CTR9 DNMT3A H2AZ1 EXOSC4 EXOSC3 PADI2
BCAS3 CTNNB1 TBP UHRF1 TCF23 H1-1 H3-5 H2AB3 ESR1 RUVBL2 CBX3 H1-2 ICE2 CREB1 SIRT1 SETD5 EXOSC5 ZC3H8 SKIC3 ICE1

Link: http://amigo.geneontology.org/amigo/term/GO:0000791
